DG(18:0/0:0/20:1n9)
Homo sapiens, Harmonizome dataset HMDB Metabolites of Enzymes

Link: http://www.hmdb.ca/metabolites/HMDB56044
Set type: metabolite
Association: protein-metabolite associations by manual literature curation
Measurement: association by literature curation

Genes (108):
PLCZ1 SGMS1 PLCH1 SGMS2 PRKCA PRKCI PRKCZ PNPLA4 DAGLB ARAF PRKCB LIPC VAV3 AWAT1 PLEKHM1 DGAT2L6 CDC42BPA PRKCG TRPC3 CHPT1 KSR1 ROCK1 PLCD3 DEF8 RASGRP2
SLC27A1 UNC13B RASGRP1 MOGAT2 DGKG CDS2 PNLIPRP2 PLCE1 ARHGEF2 DGKH PGS1 PNLIPRP1 CIT MOGAT3 DAGLA VAV2 LIPE ROCK2 DGKB PNPLA2 DGKK AGK PRKD3 PRKCH MYO9B
TRPC7 PLCB1 UNC13C RASSF1 ARHGAP45 AWAT2 PLCB4 GAL3ST1 DGKE PLCD1 PLCG2 TRPC6 PLCD4 UNC13A LIPG PLCB3 DGKI LPL DGKQ PRKCQ PRKCD PLCH2 PNLIPRP3 PLPP2 AKAP13
ARHGEF28 PLEKHM3 LIPF CDS1 PLCB2 PLCG1 CDIPT TNS2 PRKD1 RAF1 PITPNM1 KSR2 DGKD RAPGEF2 PNPLA3 CDC42BPB PRKD2 ARHGAP29 PNLIP DGKA PLPP1 DGAT2 STAC3 PLPP3 PCYT1A
CDC42BPG BRAF CEL GMIP RASGRP4 PRKCE DGAT1 MOGAT1
